Organism: Drosophila melanogaster
Source: FlyEnrichr library GO Biological Process GeneRIF Predicted zscore
Set type: genes predicted for the term from their co-expression with genes already linked to it

Genes (91):
ADD1, Bap170, bin3, Bruce, BRWD3, Capr, Chd1, chif, ck, cnk, Crag, Dcr-1, DIP2, disp, dlp, dom, dx, E(bx), east, enok, fs(1)h, fwd, gig, Girdin, Gug,
H, hang, Hmr, hop, jvl, Kdm5, kis, klar, larp, lin, lola, mask, mbt, Mi-2, mld, Mrtf, msl-1, Mgtor, nej, nito, Nup153, Nup358, Nup98-96, osa, par-1,
Pcl, PDZ-GEF, Polr2A, polybromo, pps, psq, Ptp10D, Ptp4E, Ranbp21, raptor, RasGAP1, RhoGEF2, rictor, Rme-8, rno, Rok, Scm, Sec16, Set8, Sfmbt, shn, Sik3, sima, Sirt1, skd,
Slik, slpr, Sos, spen, sstn, stx, Taf1, Taf4, tay, Tlk, Tnks, Ubr3, Wnk, woc, wts, zld

Gene set: MAPK cascade (GO:0000165)
